MP:0001869 pancreas inflammation
Mus musculus, Enrichr library MGI Mammalian Phenotype 2017

Set type: genes associated with a phenotype

Genes (17):
Socs1, Ppia, Fcgr2b, Men1, Pzp2, Pdx1, Aire, Sell, Nos2, Gad2, Lepr, Il2, Ciita, Thbs1, Smad3, Top3b, Map3k14
